Organism: Homo sapiens
Source: Harmonizome dataset GeneSigDB Published Gene Signatures
Set type: PubMedID
Association: gene-PubMedID associations by PubMedID of publication reporting gene signature
Measurement: association by data aggregation

Genes (977):
RPS6KC1, FYN, CALM1, ATP6V1H, PTEN, ANKRD11, STAT6, S100A13, PDE4DIP, MAP1B, EXT1, PRMT2, RALB, TIMM17B, RMC1, CCNL1, RHOQ, JOSD2, PPOX, NISCH, GSTZ1, HEBP1, RABAC1, TMEM50A, FKBP14,
TGFBR3, BGLAP, SIDT2, PPM1A, TPM1, PHC1, TAGLN, ABHD16A, GMNN, TMEM9B, ANKFY1, CRIM1, ACTC1, NFE2L1, FNIP1, SRPX2, RAPGEF4, SYTL2, PEPD, CUX1, ADTRP, RRAGC, SQOR, SPEG, MFF,
GOLGB1, BMP6, LOC100129361, MUSTN1, ATP1B3, DHRS7, TRIM8, TXNDC12, PDHA1, PLD1, PHAF1, TULP4, CASK, TCAF1, CCDC80, TSC22D1, MFSD1, STARD3NL, CHID1, UROS, PINK1, DECR1, FAHD2A, SPSB3, VEGFC,
SEC16A, NDRG4, SEC14L1, MIEN1, SLC4A2, USP33, NFE2L2, GNAI2, PBXIP1, PHYHD1, NCKAP1, CD164, CAPN6, ARHGEF25, ARHGDIG, ZFYVE21, BMPR1A, CAMK2G, SPG21, TSPAN7, PDSS1, C9orf78, VPS37C, AFF4, PLET1,
PRAMEF8, SLC43A3, FAH, SCPEP1, HSPB7, BSG, UBXN6, WBP1, LPP, STK3, MAEA, PCK2, MEST, ATP6V0D1, BCKDHA, PDRG1, SERINC1, PLS3, ATP6V0C, DIAPH1, UBE2Q1, CLIP3, APLP2, ARL1, PRKAR1B,
PIK3IP1, CD81, PAXX, COL1A2, PPIC, SPTBN1, SAR1A, ADGRG1, IL6ST, PPP3CC, HUNK, STXBP3, SMIM20, SERPINF1, MIF4GD, VAMP8, MAGED2, CDKN2B, GRIA3, ZFAND2B, FAM117A, ACTR10, ZNF503, RGCC, CD302,
ARHGEF10, RHOC, FGFR2, GLCE, TSPAN3, CD82, SIPA1L1, SUN1, MMP14, TPRA1, RILPL2, KLHL24, TCF7, ST3GAL5, CD151, GSAP, RPS6KA2, DPYSL3, STX7, FERRY3, SEC61A1, BEX3, CTSB, GSN, ADAM9,
GALT, ATP6V0B, ARFGAP3, RASGRP2, JUP, AP3B1, HACL1, IFNAR2, GALNT2, ATG12, AMZ2, MACO1, IFT25, WDFY1, METTL14, ARCN1, COX7A2L, PLN, UBR3, ATP11A, SMAP1, ZNRD2, PPIB, TRAFD1, TMEM53,
POR, SSBP2, DPP7, CDC42EP1, MTHFR, MVP, LIMD2, H2BC4, CYB5A, TIMP2, TPP1, DPP3, LONP2, LIMCH1, MGST3, ABLIM1, PLAGL1, MKRN1, MCRS1, GGH, CAT, B4GALT1, USP8, ID2, LIPA,
PSMD8, ARSA, CTTN, FN1, ATP6V1G1, DCXR, JDP2, NBR1, REEP5, SGPL1, JKAMP, PDXDC1, TRMT10C, DGKA, KLC4, ASB3, HRC, SEPTIN2, PPP1R21, XDH, RAB11A, ATRAID, PLAC1, POT1, MYB,
CD99L2, EIF5B, NUCB2, MED19, RAI14, FNDC3A, TCF4, SPTAN1, LAMP1, PEX19, SPPL2A, BCL6, EHF, TAOK1, UQCRH, SH3BGRL3, DSTN, MNMIP1, NEO1, NPTN, CDH1, REPS1, ANTXR1, WDR45B, CNTD1,
DENND10, TAOK3, HERPUD2, RHOA, AGPAT5, YIF1A, CDH3, CD24, EFNA2, GLG1, ARHGEF40, AKTIP, TJP1, LGALS3, SYT11, FOXN3, CHST12, MYO1B, EXTL2, ZC2HC1A, OAT, CREB3L2, CDON, HSD17B4, C18orf32,
KIDINS220, TMED4, S100A6, AMOTL1, STX8, STAM, CRTAP, LDHB, SRP9, SLC10A1, WDR7, BTD, EDEM1, MCRIP1, ENO3, RER1, FDFT1, GABARAP, ARHGAP1, ADIPOR2, CASP3, CDKN2C, NDEL1, FIS1, HDLBP,
GNPDA1, DCAF11, UBE2E2, ACP2, PTPRZ1, PBX3, TPRG1L, RNF24, NUPR1, TNFRSF19, COL22A1, NRK, FLT4, C1QTNF12, FCGRT, CRISPLD2, PPT1, AGPAT2, TES, NMU, VKORC1, ALG13, SMAD6, IKBIP, PISD,
FAF2, DYNC1I2, SRP54, NPC1, GBA2, RNF130, PLAT, SAT2, HM13, LRIG3, RNF2, TEX264, PRMT7, COL5A1, MYH7B, KAT8, SNX4, WIPF1, TBC1D2B, ECM1, SMN1, DAB2, PTGIS, CCNI, METTL21A,
RIT1, VEGFA, IL18, GBA1, NR1H2, MTDH, COPZ2, ITGAE, ITGB1, ASNSD1, MMP11, B3GNT2, RNF6, TOM1L2, CENPH, SSR4, SLC39A7, CLINT1, LMF2, EFEMP2, TBC1D20, DNAJC4, PJA2, C5orf15, NT5E,
F3, TPD52, CD63, S100A1, KPNA3, WFS1, BMP1, AMACR, NAGA, ENPP5, GSTM2, NAALAD2, FLOT1, CRIP2, FAM114A2, SPRY4, PHLDB2, HECTD3, EHHADH, MEIS3, RENBP, PGLYRP1, DAGLA, MFGE8, CTSZ,
UBA5, TMEM51, RCAN3, YPEL2, HGSNAT, C6orf89, ZDHHC20, ZNF322, SMAD3, CTSL, SGSM3, IAH1, TSPAN9, AKIRIN1, MXRA8, ADIPOR1, OGDH, VPS29, SERINC3, PATJ, IL17RD, STAT2, KITLG, ATP6V1B2, CACNA1G,
ISCU, MSRB3, SEC31A, CNPPD1, DAP, C1QTNF3, RNF13, WDR26, ANXA7, PDCD6, YJU2B, SLC25A10, TMED3, SEL1L3, YPEL1, ACTB, SIL1, FABP3, TAFAZZIN, SOCS3, CNN3, SLC25A11, SLC14A1, CALD1, CAMK1,
SMPDL3A, MTCP1, POLR1E, PPFIA1, EXTL3, VIRMA, NKD2, PTPN4, VPS18, SERPINB6, COMMD8, RCN3, C1R, ZHX1, TRAPPC6A, HEATR5A, MFNG, PARP8, EPDR1, LIFR, RASA3, XBP1, ATG13, NETO2, STXBP1,
GPCPD1, LEPROTL1, HEXA, VTI1B, DDAH2, LOX, CEP15, SORBS1, ABHD4, GFPT1, ACKR3, PNPLA8, NUCB1, TSPAN12, CIAO3, EMC3, RAPSN, NEU1, SDC4, DDIT3, CLCN7, PTPN13, PIM1, POLR3H, SURF4,
AP2A2, HBP1, BCAP31, MTA3, GABARAPL2, BLCAP, CD200, HLTF, JAK2, CDO1, HMGA2, SERTAD2, KIFC1, TMEM218, RAB8A, GOLPH3L, COL11A2, CCND2, P4HA2, GLB1, STIM1, AGTRAP, CYB5R1, SDHA, PRSS27,
DNAJA3, VCL, ST3GAL1, ILK, PORCN, UBR2, CYTH3, ETV5, RARG, RFK, PLPP5, DNAJB5, FABP4, ENTPD3, GPR108, STON1, PAIP2, CLDN7, IKBKG, LITAF, ELF1, CPT1A, BAG6, DPYSL4, ATP8B2,
GATA1, LMBRD1, PRKCD, DDRGK1, ZNF274, TMC6, ZSCAN21, EIF2B2, FAT1, TMBIM1, MAT2A, PRDM5, ESYT1, C12orf43, TAGLN3, TYRO3, CDK5RAP3, TPD52L2, PRDX5, KLHL25, CTDSP2, RAB13, CRYBG3, MGLL, RNASET2,
GPALPP1, AGA, TCF25, MED10, AVPI1, TOLLIP, PRKAG1, GNL2, CLYBL, ISCA2, DEGS1, NAB2, CHN2, SYPL1, MAGED1, CCDC9, DYNLT3, TMBIM4, MAX, ANXA5, TXNDC15, COMTD1, LYN, RAB3GAP1, FHL2,
S100A11, ATP6V1C1, SUV39H2, FKBP10, FGFRL1, MARCHF5, SVEP1, PRAF2, GLRX, BET1L, FGFR1OP2, SERPINB4, POLD4, CAPG, TMEM252, SLC35A1, EEF1A1, AP1G1, MRPS34, PPP1R15A, OSTC, APTX, COL1A1, SCP2, GPC1,
PFN2, PDIA4, RCN1, PRR13, TMEM45A, PENK, SCAMP2, UNC50, ATP6V1E1, ERLIN2, FBXL3, SSH1, GPSM1, MAVS, HMOX1, COL6A3, ACSL1, SLC3A2, ATXN7L1, DAG1, PEF1, LAPTM4A, COL6A2, PXYLP1, NID2,
DLG1, RELN, ID3, SRP14, AK3, DPM1, TGIF1, RHOD, TUFT1, NR3C1, KDM5A, MYLK, CLTA, BCAT2, ECHDC3, WDR81, MYBPC3, CROT, GCOM1, CARMIL1, NF2, COL14A1, FKBP9, FAM3C, MICAL3,
NCAPG2, GALNT10, MPC2, PYCR1, P4HA1, DNPEP, PPARD, AKT2, TCTA, SNX2, CBR3, LRRFIP1, ABCD3, TXNIP, GCH1, LAMP2, PRR5L, TAF13, EPHA4, NAV3, KANK2, UCMA, PARVA, ANXA3, RPLP0,
CHST2, STT3A, AAMDC, PLSCR2, SMIM14, ARF1, KDM7A, THBS1, PJA1, FBXW4, SHC1, CDKN1A, NFKBIA, RPSA, CAPN7, CHD9, CEPT1, C1QB, GRAMD2B, ARFIP2, MFAP4, ASCL1, ACTA2, RAB12, PRKDC,
HMGN3, ATP6V0A1, CACNB3, THEM4, ANXA6, SPAG9, CAV1, MAP4K3, HBG2, IQCK, PRCP, MME, ANXA8, ERBB2, TMEM176B, IVNS1ABP, B2M, PCSK6, RASEF, SCYL1, ADAM15, PTPN23, IFT20, NAGLU, JCAD,
MPP1, UBE2G2, RBL2, MGST2, VPS35L, RAP1B, ELK3, PLA2R1, GLT8D1, AP3S1, RNASEK, ACTA1, PLIN2, RRAS, SARAF, RNF166, SERF2, SLC66A2, POSTN, POLDIP3, AGRN, MPZL1, FAM131A, CFH, BID,
ANXA2, ASAH1, ARPC5, COL4A2, IRS1, SMOC2, NDRG3, WWP2, LRPAP1, SGCE, NDRG1, COL18A1, SKIC2, TRIM68, VPS41, NXF1, IL10RB, EMC7, SFI1, LGALS8, IP6K2, UFSP2, SLC39A13, RBFOX2, FOXC1,
MOCS2, ASB8, LATS1, SDC2, TMEM59, CCM2, GSTM5, GABARAPL1, EPB41L2, MYORG, COL11A1, PLCD1, GM2A, DYNC1H1, CDC34, MYD88, SYNJ2, WASHC5, ITGB1BP1, SEC23A, CLIC4, LOXL1, AP3D1, SCOC, SMOX,
TK2, KIF3A, PEA15, TRNP1, SGMS2, YIPF1, PKNOX1, PDCD4, TRPS1, IDH1, BOC, MCOLN1, TWF2, APBB2, SCAND1, HARBI1, SLPI, LTBP3, LGALS7, MGAT1, EMP1, NIT1, RAB9A, NDUFA1, UBFD1,
SEPTIN8, SNAPIN, COPS7A, ABTB1, PLA2G4A, LRRC17, ACADL, MAP1LC3B, ARHGDIB, RNF7, SRP19, PRNP, EMP3, VPS33A, CLSTN1, UCKL1, TADA3, OSBPL1A, VLDLR, GPSM2, ZBTB17, NKX2-5, SIRAL1, TBC1D15, PSD3,
RASA2, CDH2, TGFBR2, SCARB2, TMEM86A, PPFIBP1, GNAS, PTPRF, SMAD5, MAPK7, SRA1, SDF4, COL4A1, UBC, H1-2, BORCS8, ITGA5, OSTF1, NT5M, DHRS1, SERPINE2, HLA-A, POLA1, ODR4, IFT52,
SMAD7, LPAR1, ATF6, ATP6V0E1, CLIC1, SLC50A1, GRB2, COPA, ITGA2, PNPO, PEX11B, ADD3, PTOV1, SLC35F6, HOXC6, CUL7, RIC1, APP, ERGIC3, SUSD3, PLIN3, TCEANC2, NPR3, IGF1, USE1,
ATP2A2, ANGPT2, NPC2, GSTK1, R3HCC1, DNAJB3P, RPL39, CSAD, ADGRL2, SMAD4, COL6A1, GAB1, RSPH3, MAPK3, COPG2, PLA2G15, HSPA14, TRAF4, BMP2, EXOC8, FAM20C, PIGS, CTSA, PTGR1, CUTA,
MLLT3, PPP3R1

Set: 18535662-TableS1a
Study: PMID:18535662
Link: http://genesigdb.org/genesigdb/signaturedetail.jsp?signatureId=18535662-TableS1a
